Organism: Homo sapiens
Source: Orphanet rare diseases and associated genes

Associated genes (2):
- AP1S3 (adaptor related protein complex 1 subunit sigma 3): disease-causing germline mutation(s), PMID:24791904
- IL36RN (interleukin 36 receptor antagonist): disease-causing germline mutation(s), PMID:23303454

Disease: Pustulosis palmaris et plantaris
A rare skin disease characterized by chronic eruption of sterile pustules on an erythematous and desquamative background. The lesions are usually painful and affect the palms and soles, sometimes also the lateral aspects of hands and feet. Nail lesions (such as nail pitting, onycholysis, subungual pustules, and nail dystrophy) are also observed. The condition takes a chronic and relapsing course. Typical associations are psoriatic arthritis, thyroid gland dysfunction, and smoking.
Identifier: ORPHA:163927
Parent terms: is a Other genetic epidermal disease; is a Other epidermal disorder
